Organism: Mus musculus
Source: MSigDB 2026.2.Mm, Mammalian Phenotype Ontology

Members (29):
Asprv1 Ass1 Cask Cbs Cldn1 Cldn7 Cyp4f39 Dsg4 En1 Foxn1 Gba1 Gsdma3 Hr Jup Kcnj1 Mocs2 Mybl1 Myo5b Otc Plagl1 Pnpla1 Scd1 Sgk3 Sp6 St14
Tgm1 Trp63 Zdhhc13 Zfp750

Set: MP_WRINKLED_SKIN
irregular folds and/or indentations on the skin
Exact source: MP:0001211
